Compound: ZAPRINAST
Species: Homo sapiens
Database: Probes & Drugs

Targets (32):
- ALDH1A1 (aldehyde dehydrogenase 1 family member A1): biochemical pActivity 4.7
- ALOX15 (arachidonate 15-lipoxygenase): biochemical pActivity 4.8
- CYP1A2 (cytochrome P450 family 1 subfamily A member 2): biochemical pActivity 5.35
- GPR35 (G protein-coupled receptor 35): agonist; biochemical pActivity 6.1; cellular pActivity 6.21
- HIF1A (hypoxia inducible factor 1 subunit alpha): biochemical pActivity 5.15
- HPGD (15-hydroxyprostaglandin dehydrogenase): biochemical pActivity 5.07
- KDM4E (lysine demethylase 4E): biochemical pActivity 4.4
- LMNA (lamin A/C): biochemical pActivity 5.38
- MAPT (microtubule associated protein tau): biochemical pActivity 5.32
- MPC1L (mitochondrial pyruvate carrier 1 like): inhibitor; biochemical pActivity 6.49
- MPC2 (mitochondrial pyruvate carrier 2): inhibitor; biochemical pActivity 6.52
- NFO: biochemical pActivity 6.7
- PDE10A (phosphodiesterase 10A): biochemical pActivity 4.66
- PDE11A (phosphodiesterase 11A): biochemical pActivity 4.92
- PDE1A (phosphodiesterase 1A): biochemical pActivity 5.1
- PDE1B (phosphodiesterase 1B): biochemical pActivity 5.1
- PDE1C (phosphodiesterase 1C): biochemical pActivity 5.22
- PDE2A (phosphodiesterase 2A): biochemical pActivity 4.19
- PDE4A (phosphodiesterase 4A): biochemical pActivity 4.28
- PDE4B (phosphodiesterase 4B): biochemical pActivity 4.28
- PDE4C (phosphodiesterase 4C): biochemical pActivity 4.28
- PDE4D (phosphodiesterase 4D): biochemical pActivity 4.28
- PDE5A (phosphodiesterase 5A): inhibitor; biochemical pActivity 6.8; cellular pActivity 5.87
- PDE6A (phosphodiesterase 6A): biochemical pActivity 6.4
- PDE6B (phosphodiesterase 6B): biochemical pActivity 6.4
- PDE6C (phosphodiesterase 6C): biochemical pActivity 6.4
- PDE6D (phosphodiesterase 6D): biochemical pActivity 6.4
- PDE6G (phosphodiesterase 6G): biochemical pActivity 6.4
- PDE6H (phosphodiesterase 6H): biochemical pActivity 6.4
- PDE9A (phosphodiesterase 9A): inhibitor; biochemical pActivity 4.5
- PMP22 (peripheral myelin protein 22): biochemical pActivity 4.27
- USP2 (ubiquitin specific peptidase 2): biochemical pActivity 5.4
